Organism: Drosophila melanogaster
Source: FlyBase phenotype annotations (phenotypic class, or the anatomical structure affected)

Genes whose perturbation gives this phenotype (1):
- insc (inscuteable): insc<3> PMID:9347916

Further genes annotated to more specific terms (1):
Dr

Phenotype: metathoracic lateral transverse muscle cell
Any muscle cell (FBbt:00005074) that is part of some metathoracic lateral transverse muscle (FBbt:00058406).
Identifier: FBbt:00000575
Synonyms: metathoracic pleural external transverse muscle cell; T3 LT cell
Parent terms: is a lateral transverse muscle cell; is a hypodermal muscle cell of metathorax; part of metathoracic lateral transverse muscle
Child terms with annotated genes: metathoracic segment border muscle cell (1); muscle cell of metathoracic lateral transverse muscle 1 (1); muscle cell of metathoracic lateral transverse muscle 2 (1); muscle cell of metathoracic lateral transverse muscle 3 (1); muscle cell of metathoracic lateral transverse muscle 4 (1)
